Organism: Mus musculus
Source: Alliance of Genome Resources disease annotations
Evidence codes: IEA electronic annotation

Associated genes (65):
- Trp53 (transformation related protein 53): implicated via orthology, IEA based on TP53 (Hsa)
- H2-Q4 (histocompatibility 2, Q region locus 4): implicated via orthology, IEA based on HLA-B (Hsa)
- Il1b (interleukin 1 beta): implicated via orthology, IEA based on IL1B (Hsa)
- H2-T23 (histocompatibility 2, T region locus 23): implicated via orthology, IEA based on HLA-B (Hsa)
- Igf1 (insulin-like growth factor 1): marker via orthology, IEA based on IGF1 (Hsa)
- H2-M3 (histocompatibility 2, M region locus 3): implicated via orthology, IEA based on HLA-B (Hsa)
- Fas (Fas cell surface death receptor): marker via orthology, IEA based on FAS (Hsa)
- H2-Q1 (histocompatibility 2, Q region locus 1): implicated via orthology, IEA based on HLA-B (Hsa)
- H2-Q2 (histocompatibility 2, Q region locus 2): implicated via orthology, IEA based on HLA-B (Hsa)
- Il2 (interleukin 2): implicated via orthology, IEA based on IL2 (Hsa)
- Il6 (interleukin 6): implicated via orthology, IEA based on IL6 (Hsa) | marker via orthology, IEA based on IL6 (Hsa)
- Il6ra (interleukin 6 receptor, alpha): marker via orthology, IEA based on IL6R (Hsa)
- Gc (vitamin D binding protein): implicated via orthology, IEA based on GC (Hsa)
- Tg (thyroglobulin): implicated via orthology, IEA based on TG (Hsa)
- Tnf (tumor necrosis factor): implicated via orthology, IEA based on TNF (Hsa)
- H2-Q7 (histocompatibility 2, Q region locus 7): implicated via orthology, IEA based on HLA-B (Hsa)
- Cd40lg (CD40 ligand): implicated via orthology, IEA based on CD40LG (Hsa)
- Adipoq (adiponectin, C1Q and collagen domain containing): marker via orthology, IEA based on ADIPOQ (Hsa)
- Il10 (interleukin 10): marker via orthology, IEA based on IL10 (Hsa)
- Il23r (interleukin 23 receptor): implicated via orthology, IEA based on IL23R (Hsa)
- C4a (complement C4A): implicated via orthology, IEA based on C4A (Hsa), C4B (Hsa)
- Btnl2 (butyrophilin-like 2): implicated via orthology, IEA based on BTNL2 (Hsa)
- Mthfr (methylenetetrahydrofolate reductase): implicated via orthology, IEA based on MTHFR (Hsa)
- Cyp1a1 (cytochrome P450, family 1, subfamily a, polypeptide 1): implicated via orthology, IEA based on CYP1A1 (Hsa)
- H2-Q6 (histocompatibility 2, Q region locus 6): implicated via orthology, IEA based on HLA-B (Hsa)
- Fkbp1b (FK506 binding protein 1b): implicated via orthology, IEA based on FKBP1B (Hsa)
- Igf1r (insulin-like growth factor I receptor): marker via orthology, IEA based on IGF1R (Hsa)
- Il3 (interleukin 3): implicated via orthology, IEA based on IL3 (Hsa)
- H2-M10.1 (histocompatibility 2, M region locus 10.1): implicated via orthology, IEA based on HLA-B (Hsa)
- Esr2 (estrogen receptor 2 (beta)): implicated via orthology, IEA based on ESR2 (Hsa)
- Il17a (interleukin 17A): implicated via orthology, IEA based on IL17A (Hsa)
- C4b (complement C4B): implicated via orthology, IEA based on C4A (Hsa), C4B (Hsa)
- Vdr (vitamin D (1,25-dihydroxyvitamin D3) receptor): implicated via orthology, IEA based on VDR (Hsa)
- Il13 (interleukin 13): implicated via orthology, IEA based on IL13 (Hsa)
- Icam1 (intercellular adhesion molecule 1): implicated via orthology, IEA based on ICAM1 (Hsa)
- Tshr (thyroid stimulating hormone receptor): implicated via orthology, IEA based on TSHR (Hsa)
- H2-D1 (histocompatibility 2, D region locus 1): implicated via orthology, IEA based on HLA-B (Hsa)
- H2-Q10 (histocompatibility 2, Q region locus 10): implicated via orthology, IEA based on HLA-B (Hsa)
- H2-K1 (histocompatibility 2, K1, K region): implicated via orthology, IEA based on HLA-B (Hsa)
- Vegfa (vascular endothelial growth factor A): implicated via orthology, IEA based on VEGFA (Hsa)
- Serpine1 (serine (or cysteine) peptidase inhibitor, clade E, member 1): implicated via orthology, IEA based on SERPINE1 (Hsa)
- H2-Eb1 (histocompatibility 2, class II antigen E beta): implicated via orthology, IEA based on HLA-DRB3 (Hsa); IEA based on HLA-DRB1 (Hsa)
- H2-Ab1 (histocompatibility 2, class II antigen A, beta 1): implicated via orthology, IEA based on HLA-DQB1 (Hsa)
- Ctla4 (cytotoxic T-lymphocyte-associated protein 4): implicated via orthology, IEA based on CTLA4 (Hsa)
- Dnmt1 (DNA methyltransferase 1): implicated via orthology, IEA based on DNMT1 (Hsa)
- Gstp2 (glutathione S-transferase, pi 2): implicated via orthology, IEA based on GSTP1 (Hsa)
- H2-Eb2 (histocompatibility 2, class II antigen E beta2): implicated via orthology, IEA based on HLA-DRB3 (Hsa); IEA based on HLA-DRB1 (Hsa)
- Cd40 (CD40 antigen): implicated via orthology, IEA based on CD40 (Hsa)
- Cat (catalase): marker via orthology, IEA based on CAT (Hsa)
- H2-M10.4 (histocompatibility 2, M region locus 10.4): implicated via orthology, IEA based on HLA-B (Hsa)
- Ogg1 (8-oxoguanine DNA-glycosylase 1): implicated via orthology, IEA based on OGG1 (Hsa)
- Ifng (interferon gamma): implicated via orthology, IEA based on IFNG (Hsa)
- Adrb2 (adrenergic receptor, beta 2): implicated via orthology, IEA based on ADRB2 (Hsa)
- Gstp3 (glutathione S-transferase pi 3): implicated via orthology, IEA based on GSTP1 (Hsa)
- Slc25a16: implicated via orthology, IEA based on LEU5 (Sce)
- Ptpn22 (protein tyrosine phosphatase, non-receptor type 22 (lymphoid)): implicated via orthology, IEA based on PTPN22 (Hsa)
- Itgb3 (integrin beta 3): marker via orthology, IEA based on ITGB3 (Hsa)
- H2-Q8 (histocompatibility 2, Q region locus 8): implicated via orthology, IEA based on HLA-B (Hsa)
- H2-L (histocompatibility 2, D region locus L): implicated via orthology, IEA based on HLA-B (Hsa)
- H2-M2 (histocompatibility 2, M region locus 2): implicated via orthology, IEA based on HLA-B (Hsa)
- Il18 (interleukin 18): marker via orthology, IEA based on IL18 (Hsa)
- Lta (lymphotoxin A): implicated via orthology, IEA based on LTA (Hsa)
- Gstp1 (glutathione S-transferase, pi 1): implicated via orthology, IEA based on GSTP1 (Hsa)
- H2-Aa (histocompatibility 2, class II antigen A, alpha): implicated via orthology, IEA based on HLA-DQA1 (Hsa)
- H2-M10.2 (histocompatibility 2, M region locus 10.2): implicated via orthology, IEA based on HLA-B (Hsa)

Further genes annotated to more specific terms (7):
Ca1, Ccl12, Ccl2, Il1a, Il1rn, Kif1a, Pparg

Disease: Graves' disease
An autoimmune disease of endocrine system that involves production of excessive amount of thyroid hormones, located in thyroid gland.
Identifier: DOID:12361
Synonyms: autoimmune hyperthyroidism; Basedow's disease; Basedow disease; Basedows disease; exophthalmic goiter; exophthalmic goiters
Parent terms: is a autoimmune disease of endocrine system; is a goiter; is a hyperthyroidism; is a orbital disease
Child terms with annotated genes: Graves ophthalmopathy (21)
